Organism: Homo sapiens
Source: TFLink, small-scale evidence

Targets (1):
- KLF5 (KLF transcription factor 5): inferred by curator [TRRUST]; PMID 21953463, 29087512

Transcription factor: SMURF2 (SMAD specific E3 ubiquitin protein ligase 2)
